congenital myasthenic syndrome
Homo sapiens, DISEASES (Jensen lab), knowledge channel; confidence from 1 to 5

A neuromuscular junction disease that is characterized by weakness and easy fatiguability resulting from a genetic defect at the junction where the nerve stimulates muscle activity that result in muscle weakness and may affect nerve cells (presynaptic), muscle cells (postsynaptic) or the space between nerve and muscle cells (synaptic).

Identifier: DOID:3635
Synonyms: congenital myasthenia; congenital myasthenia gravi; congenital myasthenia gravis; congenital myasthenic syndrome, dominant/recessive; congenital myasthenic syndromes; congenital slow-channel myasthenic syndrome
Parent terms: is a physical disorder; is a neuromuscular junction disease

Genes annotated directly (1):
- PLEC (plectin): confidence 5, MedlinePlus

Genes annotated directly: confidence 4, UniProtKB-KW (13):
- ALG14 (ALG14 UDP-N-acetylglucosaminyltransferase subunit)
- ALG2 (ALG2 alpha-1,3/1,6-mannosyltransferase)
- COL13A1 (collagen type XIII alpha 1 chain)
- DPAGT1 (dolichyl-phosphate N-acetylglucosaminephosphotransferase 1)
- LRP4 (LDL receptor related protein 4)
- MYO9A (myosin IXA)
- PREPL (prolyl endopeptidase like)
- SLC18A3 (solute carrier family 18 member A3)
- SLC25A1 (solute carrier family 25 member 1)
- SLC5A7 (solute carrier family 5 member 7)
- SNAP25 (synaptosome associated protein 25)
- SYT2 (synaptotagmin 2)
- VAMP1 (vesicle associated membrane protein 1)

Genes annotated directly: confidence 5, MedlinePlus | confidence 4, UniProtKB-KW (12):
AGRN, CHAT, CHRNA1, CHRNB1, CHRND, CHRNE, COLQ, DOK7, GFPT1, MUSK, RAPSN, SCN4A
